positive regulation of vesicle transport along microtubule
Dictyostelium discoideum, Gene Ontology annotations

Any process that activates or increases the frequency, rate or extent of vesicle transport along microtubule.

Identifier: GO:1901610
Synonyms: activation of microtubule-based vesicle localization; positive regulation of microtubule-based vesicle localization; up regulation of microtubule-based vesicle localization; up regulation of vesicle transport along microtubule; up-regulation of microtubule-based vesicle localization; up-regulation of vesicle transport along microtubule
Parent terms: is a positive regulation of intracellular transport; is a regulation of vesicle transport along microtubule
Regulates: positively regulates vesicle transport along microtubule
Aspect: biological process
Evidence codes: IMP mutant phenotype

Genes annotated directly (1):
- racC (Rho GTPase): acts upstream of or within, IMP (has input acaA) PMID:26315268
